Disease: acanthosis nigricans
Species: Homo sapiens
Database: Rat Genome Database disease ontology annotations
Description: A pigmentation disease characterized by velvety, darkening of the skin usually in intertriginous areas.
Identifier: DOID:3138
Synonyms: Acanthosis Nigrican; keratosis nigricans
Parent terms: is a pigmentation disease; is a Melanosis
Child terms with annotated genes: Beare-Stevenson cutis gyrata syndrome (1); Crouzon syndrome-acanthosis nigricans syndrome (1); Insulin-Resistant Diabetes Mellitus, with Acanthosis Nigricans (2)
Evidence codes: EXP inferred from experiment; IAGP association of genotype and phenotype; IEP expression pattern

Genes annotated directly (21):
- FGFR3 (fibroblast growth factor receptor 3): IAGP PMID:10377013; IAGP PMID:18583390
- AHR (aryl hydrocarbon receptor): EXP from CTD PMID:27869817
- PRMT7 (protein arginine methyltransferase 7): IAGP from ClinVar PMID:25741868
- SLC2A3 (solute carrier family 2 member 3): IEP PMID:11436180
- WDR19 (WD repeat domain 19): IAGP from ClinVar PMID:23683095
- MKKS (MKKS centrosomal shuttling protein): IAGP from ClinVar PMID:25741868
- DDX3X (DEAD-box helicase 3 X-linked): IAGP from ClinVar PMID:33504798
- HNF4A (hepatocyte nuclear factor 4 alpha): IAGP from ClinVar PMID:24097065
- ALMS1 (ALMS1 centrosome and basal body associated protein): IAGP from ClinVar PMID:17594715
- CAV1 (caveolin 1): IAGP from ClinVar PMID:25741868
- FAT4 (FAT atypical cadherin 4): IAGP from ClinVar; IAGP from ClinVar PMID:28492532
- AMBN (ameloblastin): IAGP from ClinVar PMID:25741868
- ITPR1 (inositol 1,4,5-trisphosphate receptor type 1): IAGP from ClinVar PMID:27108797
- DSCAM (DS cell adhesion molecule): IAGP from ClinVar PMID:28191889
- GATA4 (GATA binding protein 4): IAGP from ClinVar PMID:28492532
- GNAS (GNAS complex locus): IAGP from ClinVar PMID:25741868
- GNB1 (G protein subunit beta 1): IAGP from ClinVar PMID:28087732
- SLC29A3 (solute carrier family 29 member 3): IAGP from ClinVar PMID:25741868
- TBC1D4 (TBC1 domain family member 4): IAGP PMID:19470471
- PDX1 (pancreatic and duodenal homeobox 1): IAGP from ClinVar PMID:25741868
- WRN (WRN RecQ like helicase): IAGP from ClinVar PMID:16673358

Genes annotated directly: IAGP from ClinVar (4):
ARID1B, DEAF1, TRIO, TRIP12

Further genes annotated to more specific terms (3):
- FGFR2 (fibroblast growth factor receptor 2)
- INSR (insulin receptor)
- LMNA (lamin A/C)
